Organism: Xenopus tropicalis
Source: Gene Ontology annotations
Aspect: biological process
Evidence codes: IBA biological aspect of ancestor; IMP mutant phenotype

Genes annotated directly (2):
- cited2 (Cbp/p300-interacting transactivator, with Glu/Asp rich carboxy-terminal domain, 2): involved in, IBA
- fgfr4 (fibroblast growth factor receptor 4): acts upstream of or within, IMP PMID:30564136

Further genes annotated to more specific terms (31):
dnai1, foxn4, dnaaf19, gdf3, ccdc39, dand5, mmp21l, cer1, cemip2, wdr18, LOC108648942, bcor, nek8, nodal1, pkd2, setdb2, daw1, zic3, arl6, nphp3, galnt11, rfx3, LOC101731483, dnaaf11, ctnnd1,
dnaaf4, ofd1, dnaaf1, LOC100493912, ccdc40, mmp21

GO term: left/right pattern formation
The pattern specification process that results in the subdivision of the left/right axis in space to define an area or volume in which specific patterns of cell differentiation will take place or in which cells interpret a specific environment.
Identifier: GO:0060972
Parent terms: is a regionalization
Child terms with annotated genes: determination of left/right symmetry (32); left/right axis specification (1)
